Transcription factor: ETS2 (ETS proto-oncogene 2, transcription factor)
Species: Homo sapiens
Database: ChEA3 tissue library, endocrine glands
Content: genes co-expressed with the factor in samples of this tissue

Co-expressed genes (300):
CADM4, IPMK, DIRAS1, LGI2, FOXL2, SYK, CHGA, VMO1, RAB11FIP5, CISD1, RNF213, PLA2G3, KIF13B, DSG2, MYO5A, CHRNA4, NCKIPSD, SLC4A2, EFNB3, RALB, YPEL2, IL4R, RAB19, PVALB, RAB17,
PAX1, MAFB, MCC, FILIP1L, ITGAV, ZNF664, GATA3, CRIM1, SIGLEC5, GREM2, ARHGEF37, POPDC2, RAB6D, FBXO2, PRKCG, SCAMP5, SV2A, FMN2, GPR162, TNFSF10, PACS1, PTPN23, NDRG1, HSPB8, FLRT3,
CDSN, SYCP2L, LYNX1, HMGXB3, FBLN1, THSD7A, GAD1, ALOX12B, DSC2, PRLR, ESRRG, LRRC61, MAGEE1, CH17-140K24.5, EMILIN2, MSX2, KCNJ16, LRP10, SIX1, RCAN1, RP11-1223D19.5, PTN, ATP1B1, PCDHA13, SPSB1,
PTMS, DENND1C, PCDHAC2, EZR, ROR1, CYP1A1, BSPRY, PARP1, SLC7A8, SEPTIN5, ACTN4, KANSL1L, ANO6, YPEL5, SMKR1, RLN1, GADD45A, RTN1, RELL2, PDLIM1, CAPN2, ANKRD34B, PCDHAC1, CXCL12, RAB6C,
TEAD2, SYNGR3, RAPGEF5, SREBF2, HSFX1, B4GALNT4, PAX9, HTR1F, RNF217, DAXX, GBP3, VASH2, KIF26B, RAP1GAP2, TRIM43CP, HCG4P3, PTGES, CXCL16, TNIP1, PLCL1, PTHLH, DMTN, BCL2L2, ADAM23, GPR42,
PPP1R3B, ATP10D, NCF2, EPOP, PCDHGB2, MICALL1, TMTC1, STK38L, S100A11, IGLON5, ZBED10P, CCK, PARD3B, CRACD, CASR, FAM107B, GLTPD2, HMGCLL1, PLAT, AC079325.6, EFEMP1, PPM1H, ARF3, ARL6, LHFPL4,
PCDHGB4, PALLD, FABP5, TSSK5P, ITGB6, RTKN, SOCS2, BMP5, TRPV6, PRB4, EEIG1, OSGIN2, PDE4A, TJP2, OTUD1, SGK1, TCN1, TMEM61, SERINC2, NXPE2, GCM2, TRIM47, ITGA2, SOWAHB, C11orf91,
AQP3, CD59, SLC37A3, MMP9, BX842568.1, GLS, RAB15, ATP2C1, NLGN4X, RP11-314N2.2, SNAP25, CLIC6, DNMBP, DMRT3, PGM1, KCNJ13, SPTB, NPPB, NUAK1, PIEZO1, DOP1B, SLC39A6, PTPRT, TM4SF5, CRIPTOP7,
MICOS10-NBL1, LYPD6B, GMIP, LRRFIP1, MYO1D, PRR18, MAF, KLF17P2, DCAF12L2, FAM171A1, COBL, ESPN, CNNM3, CHDH, NLRP5, SAMD14, SLC7A7, TBC1D1, CEMIP, SCMH1, DMRT2, MAGEB17, CDC50A, MEGF8, TMEM185B,
EPN3, EPGN, KCNA3, DNAH11, H1-0, TDRKH, DCTN1, NUCB1, MAP7, CFB, SLC12A4, SLC36A1, COL26A1, TMEM74B, PNPLA6, ACTL6B, AC006994.3, CA10, ITM2C, SLC49A4, XXBAC-BPG116M5.17, SLC9A2, CITED2, KLHDC7B, ATP7B,
ENC1, HMGA1P8, EIF4E1B, PRSS22, ABLIM3, AFAP1, RP11-723C11.2, PRKAA2, TRAF3, SLC31A2, SEL1L3, PDGFB, AKAIN1, B4GALNT3, SEPTIN9, MGAT4A, UNC13A, SPINT1, TEAD3, AL034550.1, PRRC2B, N4BP3, MYO6, CFAP95, KIF3B,
TTC22, MACIR, DCLK3, RP11-554D14.2, GRIK5, SCRN1, CACNG7, ACTR1B, ATP6AP2, PLCB1, TMEM127, EPB41L3, PAWR, TINF2, CTD-2105E13.6, DHRS2, KIF1C, ATP1A1, SCRT2, ID2, ZBTB45P2, RETREG1, SLC12A7, SLC6A17, UPF1
